negative regulation of protein polymerization
Escherichia coli K-12, Gene Ontology annotations

Any process that stops, prevents, or reduces the frequency, rate or extent of the process of creating protein polymers.

Identifier: GO:0032272
Synonyms: down regulation of protein polymerization; down-regulation of protein polymerization; downregulation of protein polymerization
Parent terms: is a negative regulation of protein-containing complex assembly; is a regulation of protein polymerization
Regulates: negatively regulates protein polymerization
Aspect: biological process
Evidence codes: IDA direct assay

Genes annotated directly (2):
- slmA (nucleoid occlusion factor SlmA): acts upstream of or within, IDA PMID:21321206
- sulA (cell division inhibitor SulA): acts upstream of or within, IDA PMID:9501185
